# Plasmacytoid Dendritic Cell, human - Lymph Node

Organism: Homo sapiens
Source: Enrichr library HuBMAP ASCTplusB augmented 2022
Set type: marker genes of a cell type
Resource: https://hubmapconsortium.github.io/ccf-asct-reporter/

Genes (107):
- ITGAX (integrin subunit alpha X)
- SLAMF1 (signaling lymphocytic activation molecule family member 1)
- PLD4 (phospholipase D family member 4)
- PHACTR1 (phosphatase and actin regulator 1)
- CD48 (CD48 molecule)
- CDH13 (cadherin 13)
- IGHG3 (immunoglobulin heavy constant gamma 3 (G3m marker))
- IGLC2 (immunoglobulin lambda constant 2)
- IGHG1 (immunoglobulin heavy constant gamma 1 (G1m marker))
- P2RY13 (purinergic receptor P2Y13)
- GBGT1 (globoside alpha-1,3-N-acetylgalactosaminyltransferase 1 (FORS blood group))
- HLA-DRA (major histocompatibility complex, class II, DR alpha)
- IGLC3 (immunoglobulin lambda constant 3 (Kern-Oz+ marker))
- IGSF6 (immunoglobulin superfamily member 6)
- CYBB (cytochrome b-245 beta chain)
- CIITA (class II major histocompatibility complex transactivator)
- HLA-DOA (major histocompatibility complex, class II, DO alpha)
- HCK (HCK proto-oncogene, Src family tyrosine kinase)
- LILRB4 (leukocyte immunoglobulin like receptor B4)
- MS4A7 (membrane spanning 4-domains A7)
- C1QA (complement C1q A chain)
- CSF2RA (colony stimulating factor 2 receptor subunit alpha)
- IGHD (immunoglobulin heavy constant delta)
- ARHGAP24 (Rho GTPase activating protein 24)
- CYTIP (cytohesin 1 interacting protein)
- IL10RA (interleukin 10 receptor subunit alpha)
- MEFV (MEFV innate immunity regulator, pyrin)
- SLAMF6 (SLAM family member 6)
- TAGAP (T cell activation RhoGTPase activating protein)
- BCL11A (BCL11 transcription factor A)
- LAT2 (linker for activation of T cells family member 2)
- SIGLEC14 (sialic acid binding Ig like lectin 14)
- FCGR2B (Fc gamma receptor IIb)
- PTPN22 (protein tyrosine phosphatase non-receptor type 22)
- SIGLEC10 (sialic acid binding Ig like lectin 10)
- BLNK (B cell linker)
- KMO (kynurenine 3-monooxygenase)
- IKZF1 (IKAROS family zinc finger 1)
- PNOC (prepronociceptin)
- ADGRE2 (adhesion G protein-coupled receptor E2)
- FPR2 (formyl peptide receptor 2)
- SLC15A3 (solute carrier family 15 member 3)
- P2RX1 (purinergic receptor P2X 1)
- TFEC (transcription factor EC)
- LILRB2 (leukocyte immunoglobulin like receptor B2)
- EVI2A (ecotropic viral integration site 2A)
- S100A8 (S100 calcium binding protein A8)
- SLC7A7 (solute carrier family 7 member 7)
- TLR4 (toll like receptor 4)
- LILRA2 (leukocyte immunoglobulin like receptor A2)
- FPR1 (formyl peptide receptor 1)
- GZMB (granzyme B)
- CCL19 (C-C motif chemokine ligand 19)
- ACKR1 (atypical chemokine receptor 1 (Duffy blood group))
- CD36 (CD36 molecule (CD36 blood group))
- CLEC10A (C-type lectin domain containing 10A)
- IRAG2 (inositol 1,4,5-triphosphate receptor associated 2)
- ADAM28 (ADAM metallopeptidase domain 28)
- CD53 (CD53 molecule)
- CMKLR1 (chemerin chemokine-like receptor 1)
- GAPT (GRB2 binding adaptor protein, transmembrane)
- JCHAIN (joining chain of multimeric IgA and IgM)
- IL3RA (interleukin 3 receptor subunit alpha)
- FGD2 (FYVE, RhoGEF and PH domain containing 2)
- LILRB1 (leukocyte immunoglobulin like receptor B1)
- IGHG2 (immunoglobulin heavy constant gamma 2 (G2m marker))
- EBF1 (EBF transcription factor 1)
- MILR1 (mast cell immunoglobulin like receptor 1)
- FCN1 (ficolin 1)
- NAPSB (napsin B aspartic peptidase (pseudogene))
- IGKC (immunoglobulin kappa constant)
- CLEC4C (C-type lectin domain family 4 member C)
- RNASE6 (ribonuclease A family member 6)
- GPR18 (G protein-coupled receptor 18)
- IRAK3 (interleukin 1 receptor associated kinase 3)
- IGLC1 (immunoglobulin lambda constant 1)
- PTPRC (protein tyrosine phosphatase receptor type C)
- CD69 (CD69 molecule)
- ARHGEF15 (Rho guanine nucleotide exchange factor 15)
- TCF4 (transcription factor 4)
- SAMSN1 (SAM domain, SH3 domain and nuclear localization signals 1)
- IDO1 (indoleamine 2,3-dioxygenase 1)
- LRRC25 (leucine rich repeat containing 25)
- BTK (Bruton tyrosine kinase)
- CCL2 (C-C motif chemokine ligand 2)
- TMEM176A (transmembrane protein 176A)
- P2RY10 (P2Y receptor family member 10)
- LILRA5 (leukocyte immunoglobulin like receptor A5)
- MEF2C (myocyte enhancer factor 2C)
- CD1C (CD1c molecule)
- LY86 (lymphocyte antigen 86)
- MPEG1 (macrophage expressed 1)
- ABCA6 (ATP binding cassette subfamily A member 6)
- NCKAP1L (NCK associated protein 1 like)
- WDFY4 (WDFY family member 4)
- ADAMDEC1 (ADAM like decysin 1)
- RUBCNL (rubicon like autophagy enhancer)
- CD300LF (CD300 molecule like family member f)
- PTGDS (prostaglandin D2 synthase)
- EVI2B (ecotropic viral integration site 2B)
- TLR10 (toll like receptor 10)
- DNASE1L3 (deoxyribonuclease 1L3)
- SLC24A4 (solute carrier family 24 member 4)
- CSF2RB (colony stimulating factor 2 receptor subunit beta)
- PRKCB (protein kinase C beta)
- CD180 (CD180 molecule)
- LAMP5 (lysosome associated membrane protein 5)
